Organism: Macaca mulatta
Source: Gene Ontology annotations
Aspect: biological process
Evidence codes: IBA biological aspect of ancestor; IEA electronic annotation

Genes annotated directly (2):
- NUDT15 (nudix hydrolase 15): involved in, IBA; IEA
- SAMHD1 (SAM and HD domain containing deoxynucleoside triphosphate triphosphohydrolase 1): involved in, IBA; IEA

GO term: dGTP catabolic process
The chemical reactions and pathways resulting in the breakdown of dGTP, guanosine triphosphate.
Identifier: GO:0006203
Synonyms: dGTP breakdown; dGTP catabolism; dGTP degradation
Parent terms: is a purine deoxyribonucleotide catabolic process; is a deoxyribonucleoside triphosphate catabolic process; is a purine deoxyribonucleoside triphosphate catabolic process; is a dGTP metabolic process
